Organism: Homo sapiens
Source: miEAA, miRTarBase mature

microRNAs (50):
hsa-miR-1236-3p, hsa-miR-1237-3p, hsa-miR-124-3p, hsa-miR-1248, hsa-miR-1289, hsa-miR-129-5p, hsa-miR-192-5p, hsa-miR-204-5p, hsa-miR-211-5p, hsa-miR-215-5p, hsa-miR-25-3p, hsa-miR-26b-5p, hsa-miR-30b-5p, hsa-miR-3159, hsa-miR-32-5p, hsa-miR-335-5p, hsa-miR-363-3p, hsa-miR-367-3p, hsa-miR-380-5p, hsa-miR-3940-3p, hsa-miR-4327, hsa-miR-4433b-3p, hsa-miR-452-3p, hsa-miR-4755-5p, hsa-miR-4778-3p,
hsa-miR-4793-3p, hsa-miR-5006-3p, hsa-miR-500a-3p, hsa-miR-508-5p, hsa-miR-5584-3p, hsa-miR-563, hsa-miR-5691, hsa-miR-576-3p, hsa-miR-6165, hsa-miR-623, hsa-miR-6512-3p, hsa-miR-6720-5p, hsa-miR-6805-3p, hsa-miR-6826-3p, hsa-miR-6832-3p, hsa-miR-6849-3p, hsa-miR-6868-3p, hsa-miR-6875-3p, hsa-miR-6885-3p, hsa-miR-766-3p, hsa-miR-767-5p, hsa-miR-7703, hsa-miR-877-3p, hsa-miR-92a-3p, hsa-miR-92b-3p

microRNA set: SH2B3
